Organism: Xenopus tropicalis
Source: Alliance of Genome Resources disease annotations
Evidence codes: IEA electronic annotation

Associated genes (1):
- dnajc19 (DnaJ heat shock protein family (Hsp40) member C19): implicated via orthology, IEA based on DNAJC19 (Hsa)

Disease: 3-methylglutaconic aciduria type 5
A 3-methylglutaconic aciduria that has material basis in homozygous mutation in the DNAJC19 gene on chromosome 3q26.33.
Identifier: DOID:0110000
Synonyms: 3-methylglutaconic aciduria type V; DCMA; DCMA syndrome; dilated cardiomyopathy with ataxia; DNAJC19-related condition; DNAJC19-RELATED DISORDERS
Parent terms: is a autosomal recessive disease; is a cerebellar ataxia; is a 3-methylglutaconic aciduria; is a dilated cardiomyopathy
